# glucose mediated signaling pathway (GO:0010255)

Organism: Rattus norvegicus
Source: miEAA, GO Annotations indirect mature

microRNAs (1):
- rno-miR-19b-3p
